Organism: Danio rerio
Source: FishEnrichr library Phenotype GeneRIF Predicted zscore
Set type: genes predicted for the term from their co-expression with genes already linked to it

Genes (84):
- ajuba (ajuba LIM protein)
- apela (apelin receptor early endogenous ligand)
- asb11 (ankyrin repeat and SOCS box containing 11)
- ascl1b (achaete-scute family bHLH transcription factor 1b)
- bhlha9 (basic helix-loop-helix family, member a9)
- bms1 (BMS1 ribosome biogenesis factor)
- ccdc136b (coiled-coil domain containing 136b)
- ccnd1 (cyclin D1)
- cdkn1ca (cyclin dependent kinase inhibitor 1Ca)
- cntn1b (contactin 1b)
- col18a1a (collagen type XVIII alpha 1 chain a)
- col4a5 (collagen type IV alpha 5 chain)
- cxcr4a (C-X-C motif chemokine receptor 4a)
- dbx1b (developing brain homeobox 1b)
- ddx27 (DEAD-box helicase 27)
- ddx39ab (DExD-box helicase 39Ab)
- dkc1 (dyskerin pseudouridine synthase 1)
- dla (deltaA)
- dld (deltaD)
- dvl2 (dishevelled segment polarity protein 2)
- elavl1a (ELAV like RNA binding protein 1a)
- etv4 (ETS variant transcription factor 4)
- ewsr1a (EWS RNA binding protein 1a)
- ezh2 (enhancer of zeste 2 polycomb repressive complex 2 subunit)
- fbl (fibrillarin rRNA 2'-O-methyltransferase)
- foxi1 (forkhead box i1)
- fras1 (Fraser extracellular matrix complex subunit 1)
- frem2a (FRAS1 related extracellular matrix 2a)
- fzd7b (frizzled class receptor 7b)
- gar1 (GAR1 ribonucleoprotein)
- gbx1 (gastrulation brain homeobox 1)
- gdf3 (growth differentiation factor 3)
- gja1b (gap junction protein alpha 1b)
- greb1 (growth regulating estrogen receptor binding 1)
- hcfc1a (host cell factor C1a)
- hdac1 (histone deacetylase 1)
- her8a (hairy-related 8a)
- hes6 (hes family bHLH transcription factor 6)
- hoxd4a (homeobox D4a)
- id1 (inhibitor of DNA binding 1, HLH protein)
- isl2a (ISL LIM homeobox 2a)
- leo1 (LEO1 component of Paf1/RNA polymerase II complex)
- lfng (LFNG O-fucosylpeptide 3-beta-N-acetylglucosaminyltransferase)
- mbpa (myelin basic protein a)
- ncaph (non-SMC condensin I complex, subunit H)
- neurog1 (neurogenin 1)
- nipblb (NIPBL cohesin loading factor b)
- nkx6-1 (NK6 homeobox 1)
- nkx6-2 (NK6 homeobox 2)
- notch3 (notch receptor 3)
- npy (neuropeptide Y)
- nusap1 (nucleolar and spindle associated protein 1)
- olig4 (oligodendrocyte transcription factor 4)
- oxt (oxytocin)
- pnn (pinin, desmosome associated protein)
- pou3f2b (POU class 3 homeobox 2b)
- pou5f3 (POU domain, class 5, transcription factor 3)
- prdm12b (PR domain containing 12b)
- prim1 (DNA primase subunit 1)
- rac1a (Rac family small GTPase 1a)
- rbmx (RNA binding motif protein X-linked)
- s100b (S100 calcium binding protein, beta (neural))
- sae1 (SUMO1 activating enzyme subunit 1)
- selenoh (selenoprotein H)
- slc1a2b (solute carrier family 1 member 2b)
- slc43a1a (solute carrier family 43 member 1a)
- smarca4a (SWI/SNF related BAF chromatin remodeling complex subunit ATPase 4a)
- smo (smoothened, frizzled class receptor)
- snap25a (synaptosome associated protein 25a)
- snu13b (SNU13 homolog, small nuclear ribonucleoprotein b (U4/U6.U5))
- snw1 (SNW domain containing 1)
- sox11b (SRY-box transcription factor 11b)
- sox2 (SRY-box transcription factor 2)
- sox21a (SRY-box transcription factor 21a)
- sox3 (SRY-box transcription factor 3)
- sp9 (sp9 transcription factor)
- ssrp1a (structure specific recognition protein 1a)
- stm (starmaker)
- tbx16 (T-box transcription factor 16)
- ttk (ttk protein kinase)
- ube2ib (ubiquitin-conjugating enzyme E2Ib)
- vox (ventral homeobox)
- vrtn (vertebrae development associated)
- znf503 (zinc finger protein 503)

Gene set: cell proliferation in hindbrain
